Organism: Homo sapiens
Source: Enrichr library BioPlex 2017
Set type: proteins that physically interact with the named protein or belong to its complex
Resource: http://bioplex.hms.harvard.edu/

Genes (55):
- XPO6 (exportin 6)
- ATP1B4 (ATPase Na+/K+ transporting family member beta 4)
- DYNC2H1 (dynein cytoplasmic 2 heavy chain 1)
- LDLR (low density lipoprotein receptor)
- SLC39A1 (solute carrier family 39 member 1)
- PODXL2 (podocalyxin like 2)
- THBS1 (thrombospondin 1)
- CD1B (CD1b molecule)
- SNX3 (sorting nexin 3)
- MPZL1 (myelin protein zero like 1)
- FGFR4 (fibroblast growth factor receptor 4)
- SGCE (sarcoglycan epsilon)
- LOC100507680
- B4GALT5 (beta-1,4-galactosyltransferase 5)
- TNPO2 (transportin 2)
- TNPO3 (transportin 3)
- B2M (beta-2-microglobulin)
- DUSP9 (dual specificity phosphatase 9)
- ULBP2 (UL16 binding protein 2)
- CDC50B (cell division cycle 50 P4-ATPase accessory subunit B)
- FGFR1 (fibroblast growth factor receptor 1)
- RTN4R (reticulon 4 receptor)
- GOLIM4 (golgi integral membrane protein 4)
- HBA2 (hemoglobin subunit alpha 2)
- SERPINC1 (serpin family C member 1)
- PCDHGA11 (protocadherin gamma subfamily A, 11)
- KIF14 (kinesin family member 14)
- COG6 (component of oligomeric golgi complex 6)
- GAL (galanin and GMAP prepropeptide)
- PTPRS (protein tyrosine phosphatase receptor type S)
- PCDH10 (protocadherin 10)
- IQCB1 (IQ motif containing B1)
- NCAPD2 (non-SMC condensin I complex subunit D2)
- EXOC7 (exocyst complex component 7)
- ULBP3 (UL16 binding protein 3)
- PRTG (protogenin)
- CD1E (CD1e molecule)
- LRP5 (LDL receptor related protein 5)
- LRP4 (LDL receptor related protein 4)
- TNFSF9 (TNF superfamily member 9)
- C3orf52 (chromosome 3 open reading frame 52)
- ANTXR1 (ANTXR cell adhesion molecule 1)
- TIMELESS (timeless circadian regulator)
- PCDH7 (protocadherin 7)
- PDSS1 (decaprenyl diphosphate synthase subunit 1)
- FGFR2 (fibroblast growth factor receptor 2)
- ITM2B (integral membrane protein 2B)
- SCGB1D1 (secretoglobin family 1D member 1)
- LRP6 (LDL receptor related protein 6)
- FURIN (furin, paired basic amino acid cleaving enzyme)
- HGFAC (HGF activator)
- APLP2 (amyloid beta precursor like protein 2)
- FIRRM (FIGNL1 interacting regulator of recombination and mitosis)
- HLA-E (major histocompatibility complex, class I, E)
- SH3GLB1 (SH3 domain containing GRB2 like, endophilin B1)

Gene list: FCGRT
